microRNA set: cardiac left ventricle morphogenesis (GO:0003214)
Species: Homo sapiens
Database: miEAA, GO Annotations indirect mature

microRNAs (321):
hsa-miR-650, hsa-miR-216a-5p, hsa-miR-101-3p, hsa-miR-181c-5p, hsa-miR-7849-3p, hsa-miR-3666, hsa-miR-218-5p, hsa-miR-623, hsa-miR-6770-5p, hsa-miR-6758-5p, hsa-miR-1537-5p, hsa-miR-7977, hsa-miR-1972, hsa-miR-363-3p, hsa-miR-6765-3p, hsa-miR-526b-3p, hsa-miR-3612, hsa-miR-106a-3p, hsa-miR-4327, hsa-miR-8061, hsa-miR-6511b-5p, hsa-miR-4693-5p, hsa-let-7f-2-3p, hsa-miR-4446-5p, hsa-miR-1271-5p,
hsa-miR-4695-5p, hsa-miR-519e-5p, hsa-miR-34c-5p, hsa-miR-5196-3p, hsa-miR-3691-5p, hsa-miR-527, hsa-miR-296-5p, hsa-miR-1185-1-3p, hsa-miR-744-5p, hsa-miR-147a, hsa-miR-4318, hsa-miR-627-3p, hsa-miR-3125, hsa-miR-6514-3p, hsa-let-7c-5p, hsa-miR-4685-3p, hsa-miR-34b-3p, hsa-miR-3714, hsa-miR-532-5p, hsa-miR-505-3p, hsa-miR-6806-5p, hsa-miR-155-5p, hsa-miR-139-5p, hsa-miR-32-3p, hsa-miR-302f,
hsa-miR-373-3p, hsa-miR-320a-3p, hsa-miR-619-3p, hsa-miR-606, hsa-miR-34a-5p, hsa-miR-1253, hsa-miR-548aw, hsa-miR-519d-5p, hsa-miR-6864-3p, hsa-let-7b-5p, hsa-miR-3622a-3p, hsa-miR-3140-3p, hsa-miR-208b-5p, hsa-miR-3150b-3p, hsa-miR-6811-3p, hsa-miR-6840-3p, hsa-miR-320b, hsa-miR-182-5p, hsa-miR-449c-5p, hsa-miR-200c-3p, hsa-miR-6761-3p, hsa-miR-142-5p, hsa-miR-335-5p, hsa-miR-362-3p, hsa-miR-375-3p,
hsa-miR-10b-5p, hsa-miR-1827, hsa-miR-7151-3p, hsa-miR-4326, hsa-miR-5584-5p, hsa-miR-92a-3p, hsa-miR-4295, hsa-miR-106b-5p, hsa-miR-449a, hsa-miR-326, hsa-miR-557, hsa-miR-4732-5p, hsa-miR-520a-3p, hsa-miR-370-3p, hsa-miR-520h, hsa-miR-409-3p, hsa-miR-15b-5p, hsa-miR-21-5p, hsa-miR-548u, hsa-miR-8052, hsa-miR-7-5p, hsa-miR-372-3p, hsa-miR-449b-5p, hsa-miR-7515, hsa-miR-196a-5p,
hsa-miR-144-3p, hsa-miR-551b-5p, hsa-miR-424-5p, hsa-miR-19a-3p, hsa-miR-485-5p, hsa-miR-335-3p, hsa-miR-6733-5p, hsa-miR-133a-3p, hsa-miR-15a-5p, hsa-miR-3199, hsa-miR-8055, hsa-miR-935, hsa-miR-6809-5p, hsa-miR-6867-3p, hsa-miR-6832-5p, hsa-miR-4284, hsa-miR-4740-3p, hsa-miR-6777-3p, hsa-miR-515-5p, hsa-miR-30e-5p, hsa-miR-6879-3p, hsa-miR-655-3p, hsa-miR-2467-3p, hsa-miR-4524a-3p, hsa-miR-33a-3p,
hsa-miR-1207-5p, hsa-miR-320d, hsa-miR-30b-5p, hsa-miR-4722-5p, hsa-miR-211-5p, hsa-miR-548bb-3p, hsa-miR-6841-3p, hsa-miR-193b-5p, hsa-miR-4452, hsa-miR-214-5p, hsa-miR-106a-5p, hsa-miR-186-5p, hsa-miR-5197-3p, hsa-miR-4287, hsa-miR-5585-3p, hsa-miR-1200, hsa-miR-148b-3p, hsa-miR-3064-3p, hsa-miR-6859-5p, hsa-miR-544b, hsa-miR-6079, hsa-miR-129-5p, hsa-miR-149-5p, hsa-miR-548c-3p, hsa-miR-519a-3p,
hsa-miR-3923, hsa-miR-4478, hsa-miR-6778-3p, hsa-miR-561-3p, hsa-miR-519d-3p, hsa-miR-488-3p, hsa-miR-4797-5p, hsa-miR-610, hsa-miR-6801-3p, hsa-miR-200b-3p, hsa-miR-595, hsa-miR-454-3p, hsa-miR-4649-3p, hsa-miR-34b-5p, hsa-miR-3154, hsa-miR-3200-5p, hsa-miR-590-5p, hsa-miR-124-3p, hsa-miR-450b-5p, hsa-miR-92b-3p, hsa-miR-2682-5p, hsa-miR-4760-5p, hsa-miR-202-5p, hsa-miR-1276, hsa-miR-3978,
hsa-miR-4324, hsa-miR-329-3p, hsa-miR-4635, hsa-miR-544a, hsa-miR-6856-5p, hsa-miR-3680-3p, hsa-miR-574-5p, hsa-miR-570-3p, hsa-miR-892a, hsa-miR-6847-3p, hsa-miR-6814-5p, hsa-miR-3929, hsa-miR-9-5p, hsa-miR-17-5p, hsa-miR-301b-3p, hsa-miR-5590-3p, hsa-miR-8485, hsa-miR-128-3p, hsa-miR-518a-5p, hsa-miR-6758-3p, hsa-miR-5701, hsa-miR-519b-3p, hsa-miR-20b-5p, hsa-miR-5006-3p, hsa-miR-2681-5p,
hsa-miR-3672, hsa-miR-376b-5p, hsa-miR-130b-3p, hsa-miR-25-3p, hsa-miR-4708-3p, hsa-miR-520g-3p, hsa-miR-6815-3p, hsa-miR-6838-5p, hsa-miR-3185, hsa-miR-5088-3p, hsa-miR-6810-3p, hsa-miR-7703, hsa-miR-548ah-5p, hsa-miR-3622b-3p, hsa-miR-30a-5p, hsa-miR-4796-3p, hsa-miR-4715-3p, hsa-miR-5007-5p, hsa-miR-145-5p, hsa-miR-4752, hsa-miR-181a-5p, hsa-miR-548z, hsa-miR-4755-5p, hsa-miR-3916, hsa-miR-8064,
hsa-miR-3153, hsa-miR-320c, hsa-miR-7161-5p, hsa-miR-19b-3p, hsa-miR-519c-3p, hsa-miR-30c-5p, hsa-miR-940, hsa-miR-30d-5p, hsa-miR-6780b-3p, hsa-miR-4438, hsa-miR-29a-3p, hsa-miR-183-3p, hsa-miR-301a-3p, hsa-miR-490-3p, hsa-miR-3622b-5p, hsa-miR-6833-5p, hsa-miR-4784, hsa-miR-204-5p, hsa-miR-365a-5p, hsa-miR-6808-5p, hsa-miR-7160-5p, hsa-miR-376c-5p, hsa-miR-7113-3p, hsa-miR-7159-5p, hsa-miR-7150,
hsa-miR-27b-3p, hsa-miR-6773-3p, hsa-miR-20a-5p, hsa-miR-153-5p, hsa-miR-5695, hsa-miR-495-3p, hsa-miR-6511a-5p, hsa-miR-367-3p, hsa-miR-4474-3p, hsa-miR-5688, hsa-miR-548h-3p, hsa-miR-130a-3p, hsa-miR-23b-5p, hsa-miR-1185-2-3p, hsa-miR-4774-5p, hsa-miR-665, hsa-miR-4736, hsa-miR-1277-3p, hsa-miR-548d-3p, hsa-miR-302d-3p, hsa-miR-410-3p, hsa-miR-6512-5p, hsa-miR-582-5p, hsa-miR-4469, hsa-miR-6893-5p,
hsa-miR-548ac, hsa-miR-6811-5p, hsa-miR-497-5p, hsa-miR-4429, hsa-miR-196b-5p, hsa-miR-507, hsa-miR-96-5p, hsa-miR-30a-3p, hsa-miR-3133, hsa-miR-383-3p, hsa-miR-32-5p, hsa-miR-6818-5p, hsa-miR-365b-5p, hsa-miR-4768-3p, hsa-miR-4780, hsa-miR-4468, hsa-miR-23b-3p, hsa-miR-6077, hsa-miR-4316, hsa-miR-93-5p, hsa-miR-16-5p, hsa-miR-379-3p, hsa-miR-765, hsa-miR-3065-5p, hsa-miR-195-5p,
hsa-miR-1264, hsa-miR-6867-5p, hsa-miR-3121-5p, hsa-miR-5197-5p, hsa-miR-6739-5p, hsa-miR-3609, hsa-miR-208a-5p, hsa-miR-630, hsa-miR-1910-3p, hsa-miR-4793-5p, hsa-miR-18a-5p, hsa-miR-4742-5p, hsa-miR-9-3p, hsa-miR-4763-3p, hsa-miR-146a-5p, hsa-miR-4803, hsa-miR-24-3p, hsa-miR-7162-3p, hsa-miR-545-3p, hsa-miR-302b-3p, hsa-miR-8056
